# Wilson-Turner syndrome

Organism: Drosophila melanogaster
Source: Alliance of Genome Resources disease annotations
Evidence codes: IEA electronic annotation

A syndromic X-linked intellectual disability characterized by intellectual disability, truncal obesity, gynecomastia, hypogonadism, dysmorphic facial features, and short stature that has material basis in hemizygous mutation in the LAS1L gene on chromosome Xq12.

Associated genes (1):
- CG32075 (uncharacterized protein): implicated via orthology, IEA based on LAS1 (Sce), LAS1L (Hsa)

Identifier: DOID:0060814
Synonyms: LAS1L-RELATED CONDITION; MRXS6; MRXSWT; syndromic X-linked intellectual developmental disorder, Wilson-Turner type; syndromic X-linked mental retardation 6; Wilson Turner mental retardation syndrome
Parent terms: is a syndromic X-linked intellectual disability; is a X-linked recessive disease; is a gynecomastia; is a syndrome; is a obesity
